Organism: Homo sapiens
Source: Enrichr library DisGeNET
Set type: genes associated with a disease
Resource: https://www.disgenet.org

Genes (48):
AMH, AZF1, BCL2, BRD2, CASP1, CASP3, CCNA1, CDY2A, CDY2B, CYP11A1, CYP2B6, CYP2R1, DAZ1, DAZ2, DDR1, DDX3Y, DMC1, ESX1, ETV5, FASLG, FGF9, GAPDH, GNRHR, HSD3B2, HSFY1,
HSFY2, HSPA2, IL1A, ING2, INHBB, INSL3, KNL1, MIR133B, NPHS2, NR0B1, NUPR1, PLK4, PRPS2, RAD21L1, REC8, SPATA16, SPATA17, SPATA9, TSPY1, TSPY10, TSPY3, TSPY4, WNK3

Set: Congenital absence of germinal epithelium of testes
